Transcription factor: ZBTB16 (zinc finger and BTB domain containing 16)
Species: Homo sapiens
Database: ChEA3 tissue library, retina
Content: genes co-expressed with the factor in samples of this tissue

Co-expressed genes (300):
RP11-568K15.1, AC007040.11, DNAH11, FGD5P1, SLC22A25, STK31, C4orf17, MMRN2, EPS15P1, SPP2, SLC2A5, LILRB4, ADGRD1, LDHAL6CP, GLYATL1P1, ANKUB1, AC010980.2, EFCAB3, AMD1P4, TPTE2P2, MTCYBP14, ABCA9, GBP5, F2RL3, DELEC1,
TTC34, AP002962.1, SUCLG2P4, RP11-536C10.3, KLRG1, SAMD3, CFAP251, RP5-1198O20.5, SIDT1, ZG16, SLC18A1, RDH16, ABO, SPATA6L, MPEG1, KPNA5, RP11-226E21.4, HLA-DOA, PATE4, SLCO4C1, ADAM32, ASB3, AL365202.1, CCDC30, SHE,
RP11-386I23.1, ODF2L, LMNTD1, GABPB2, RHD, CCDC83, ADAM3A, RP11-402K9.1, C2orf81, FLG2, CACNB4, ZNF37A, FHAD1, RP11-9J18.1, RP11-749H20.3, SMIM31, REDIC1, FCAR, ADGRF1, HAVCR2, FAM228B, FRK, INTU, EFCAB5, GPR183,
SACK1F, KCNE4, FCRL3, CAPS2, CYP4F8, LIN28A, HLA-DQA1, RP11-646I6.3, CFTR, DNAH6, KCNV1, TLR10, RP4-569D19.5, CPN2, LRRC74B, FSIP2, MIPOL1, PLG, PACRGL, DHRS2, GYPA, FAM241A, RFX4, RP11-169L17.3, IQCF3,
LPAR6, CFAP299, RPAP2, ABCA6, AC004980.9, NPAP1, CYP3A5, HNRNPA1P54, KIAA1328, OR52E4, FGD2, TEX35, SIGLEC8, IGFL2, MARCKSL1P2, NXNL2, WDPCP, ZKSCAN3, CCDC90B, SLC52A1, CFAP69, ZNF471, TPCN2, CYP46A1, SULT1C5P,
SERTAD4BP, RP11-203I2.2, TMPRSS11B, A2ML1, LCLAT1, SRD5A1, RP11-111M22.2, KLRD1, SEC14L6, LPA, RP5-1063M23.3, USHBP1, MYOM3, EPPIN, FOXL2NB, RP11-551L14.4, VPS13B, ARHGAP15, ORC4, CLLU1, ANXA13, ENPP7P8, APELA, AP4S1, CYP4F11,
CCDC169, TCAF2, RP1-274L7.4, NOX5, TPRXL, CYB5R4, ADRB3, AC008072.1, ASTN2, CLEC4E, NME7, TMEM45A, HTN1, TBC1D32, XAF1, PGBD2, PCBD2, CCDC125, STK3, PRDM7, EMX2, LINC00680, HLA-L, GAPT, PATE2,
FBXO15, FBXO24, GK5, PLA2G4F, FCRL5, NANOG, CFL1P1, DIPK2B, CHST6, RP11-93M12.1, FMO5, CLEC2D, CHP2, AKR1B15, IGFL4, COL28A1, ZNF788P, WHAMMP2, PRDM14, GOLGA2P11, KIAA2012, PDE3B, INSL6, FADS6, TCF23,
CYP4A11, POFUT3, XRCC2, FGF13, AC004076.7, HNRNPA3P14, HELB, TMPRSS12, EFCAB12, ATP10B, SLC11A1, SPINK9, ANKRD36BP2, ZC3H11D, OFCC1, SLC35E3, MTO1, DCDC1, TAMM41, WHAMMP3, SLC3A1, TEX9, SLC5A9, PCDHA4, MTRFR,
TNFRSF9, SLC35F4, RP11-47I22.4, SZT2, NUDT16L2P, SPN, RP11-455G16.1, RP13-726E6.2, APOL4, SULT1B1, GRHL2, TMEM236, RP11-10O17.1, TTC39B, TAF8, ACSM2A, HTR3B, ITGAX, PUS7L, ABCC9, GADL1, TCEANC2, ALG11, KCNJ5, IDO2,
ACADSB, STK33, SLFN12L, CYSLTR2, CFAP54, KYNU, GRAMD4P3, CLEC7A, ADAMTS4, LRRTM1, CD3G, CFAP221, REL, HACD4, AGBL4, MS4A2, MS4A6A, NOPCHAP1, MYORG, LHFPL5, RP11-307A17.2, KHDC1, ANKRD20A19P, C12orf60, RP11-15G8.1,
MCM9, CCDC122, B4GALNT2, CIBAR2, C2orf92, FAM180B, BMS1P17, CYB5R5, TMEM212, CFAP107, HTN3, NUBPL, BP-21201H5.1, SHOX, C12orf76, PLCXD3, PTPRC, FCRL1, FAM181B, HSPBAP1, BLOC1S6, DYNAP, CLN5, RP11-229P13.2, TRPM8
